# ZNF735 (zinc finger protein 735)

Organism: Homo sapiens
Source: ChEA3 tissue library, muscle
Content: genes co-expressed with the factor in samples of this tissue

Co-expressed genes (300):
ZNF679, RP11-471N19.1, DPPA3, PRAMEF22, RP11-63E5.1, UBTFL7, TRIM51FP, PRAMEF10, PRAMEF27, TRIM53BP, RP11-366M4.19, AC004870.5, PRAMEF5, KDM4E, TRIM53AP, RP11-321E2.6, SNAI1P1, RP11-735A19.2, RP11-56P9.11, MBD3L2, TRIM51G, SSU72L2, TRIM51HP, TRIM64B, UBTFL1,
PRAMEF4, PRAMEF7, FRG2EP, PRAMEF17, PRAMEF11, LEUTX, RP11-432M8.9, SSU72L4, RP11-219H23.2, PRAMEF20, PRAMEF12, TRIM49B, PRAMEF6, TRIM49D2, CTC-512J14.5, MBD3L3, TRIM49D1, RP11-321E2.10, PRELID3BP6, RP11-432M8.8, HNRNPCL1, FRG2C, DUXA, ZNF280A, PRAMEF14,
PRAMEF1, ZSCAN5B, PRAMEF2, PRAMEF18, TRIM51DP, PRELID3BP4, RP11-432M8.13, ALPG, RP11-432M8.11, TRIM49, MBD3L5, SSU72L5, ZNF217, PRAMEF28P, RP11-60C6.6, RP11-60C6.5, HNRNPCL2, SSU72L6, PRAMEF32P, TRIM48, FRG2, RP11-1217F2.22, PRR23D1, TRIM53CP, RPL7P35,
RP11-707M1.9, TRIM51CP, RP11-265D19.6, TRIM51, PRAMEF15, FRG2B, USP29, CT476828.11, CT476828.22, ZSCAN4, RP11-432M8.12, ZNF705EP, RFPL4B, DUXB, NLRP4, RP11-738O11.9, UBTFL5, TRIM51BP, ZSCAN5DP, PRR23D2, ZSCAN5C, DBR1, FAM90A28P, RP11-88I21.1, PRAMEF8,
PRSS58, PNP, RP11-432M8.17, B3GALNT2P1, HNRNPCL3, KHDC1P1, FOXO1B, RP11-321E2.13, SPMAP2, PRAMEF30P, RFPL4A, RP11-107P7.1, TRIM43B, PRAMEF33, CTB-25J19.1, ALYREF, RP11-321E2.11, KLF18, PRAMEF35P, TAF4B, AC073135.3, CCNA1, RP11-60C6.8, RP11-554D14.4, RBBP6,
TFIP11, SIAH1, SLC34A2, RP11-313I2.7, TRIM43, FRG2FP, RFPL4AL1, DNTT, AC084121.17, FAM90A27P, FAM90A23, ZNF705A, CTD-2325A15.3, PRAMEF26, KLF17, UBTFL3, TRIM43CP, RP11-123G9.1, CLEC17A, RFPL2, RP11-366M4.8, TPRX1, NT5C1B, RP11-432M8.2, PRAMEF36P,
NT5C1B-RDH14, RP11-321E2.5, PRAMEF9, TPRX2, KHDC1L, FOXR1, PRELID3BP7, TRIM49C, PLEKHG7, ATP5PBP7, C1DP3, RP11-366M4.14, RP11-321E2.2, RFPL1, ZNF214, ATP5PBP3, NEUROG2, PRAMEF25, GTF2F1, NXF1, PDZPH1P, FAM90A25P, BRDTP1, UBTFL6, RP11-56P9.4,
TRIM64, RP11-432M8.19, RP11-432M8.16, ZNF705G, ZIM3, RP13-177J6.4, SPAG11A, RP11-506B6.7, TRIM64FP, RP11-257K9.8, RP11-351I21.7, DEFB119, RPS17P11, TRIM51EP, RP11-72M10.5, RP11-554D14.5, PTP4A1, C1DP4, USP17L7, ZNF551, ZNF296, C1DP2, PRR20C, BECN2, PRAMEF31P,
ZNHIT6, AC079395.1, RFPL3S, RP11-440D17.1, UBTFL2, KRT19P1, ODC1, CTC-360J11.5, RP11-313I2.10, RP11-440D17.5, OR10H1, FAM90A2P, PRAMEF13, CTD-2132H18.5, CCR8, MAP2K4P1, AC073135.2, RP11-440D17.2, ALG1L15P, SPTY2D1, RP11-72M10.7, STARP1, HMGB3P23, CTD-2353N24.1, CTC-360J11.6,
PRR20A, PRR20B, PRR20D, PRR20E, TRIM36, SNIP1, AC020915.2, FAM90A17, TRIM64EP, AP000648.3, OR4A8, RP11-360K13.2, RBMXP4, RP11-432M8.20, ARC, ZNF705D, CTR9, SSU72L3, SRSF8, INSM1, PSPN, RFPL3, SSU72P6, AL008723.1, RP11-404J24.1,
BHLHE22, WDR47, RP11-163O19.16, PHB1P11, RP11-72M10.2, H1-6, FAM90A15, FAM90A10, RP11-292I17.1, RP11-432M8.5, CTB-14A14.2, TRIM64DP, OR4F15, UTS2, FBXO33, FAM218A, FAM90A13, EOMES, OR2W6P, RP11-1236K1.8, OXSR1, CH17-223I5.1, RP11-10F11.3, NFYA, RP13-177J6.1,
RP13-177J6.2, AC018892.8, RP11-432M8.3, AC009237.4, RP11-357K9.2, KLHL15, YTHDC1, TRIM60, OR4A16, RP11-529A4.5, SLC10A4, SPANXN3, LINC03052, SIRT1, RP11-1195F20.7, EXOSC10, OSBPL9P2, SPANXN5, CTC-287O8.1, SSU72L1, CKBP1, USP17L2, FEM1AP3, DUSP21, OR2AD1P
